Angiopoietin like family (ANGPTL)
Homo sapiens, HGNC gene groups

References: PMID:24478758.

Identifier: HGNC group 905

Members (8):
ANGPTL8 ANGPTL2 ANGPTL3 ANGPTL6 ANGPTL5 ANGPTL1 ANGPTL7 ANGPTL4
